Regulator: CELF3 (CUGBP Elav-like family member 3)
Species: Homo sapiens
Database: RegNetwork

Targets (5):
ERG28, PCBP1, RBFOX1, SOBP, TLE1
